MP_INCREASED_GLUTAMIC_ACID_LEVEL
Mus musculus, MSigDB 2026.2.Mm, Mammalian Phenotype Ontology

increase in the amount of glutamic acid (2-aminopentanedioic acid), a non-essential alpha-amino used in the biosynthesis of proteins; its anion form, glutamate, is the major excitatory neurotransmitter in the mammalian central nervous system and also serves as the metabolic precursor of gamma-aminobutyric acid (GABA), an inhibitory neurotransmitter

Exact source: MP:0030736

Members (5):
Atp1a2, Dao, Dglucy, Pten, Reep1
